Experiment (factor, cell type, genome): MAX HEPG2 HG19
Species: Homo sapiens
Database: ChEA3, ENCODE ChIP-seq library
Content: genes bound by the factor in one ENCODE ChIP-seq experiment

Putative targets (2897):
QRICH1, EVA1B, PPP1R15A, TMEM219, MTERF2, MAP7D2, LMBR1, RSU1, DHX34, NKTR, MED18, SCAND3, RFK, HSPA9, MMAA, B3GALNT2, TMEM132A, ANXA4, ZNF382, ABCA1, TMED8, XRCC5, PHF20, NUP58, MMD,
GNA13, SLC27A4, MFAP1, NOL6, NBAS, HCFC1, MTMR4, ZNHIT3, GTF2H2C, MKRN2, PPWD1, CRYL1, MRPS11, NFYB, PARP9, AHNAK, SMYD2, NUTF2, TBCCD1, HNRNPUL2, VRK3, CTSC, ABT1, RPS9, CAPN7,
B4GALNT1, METTL2A, RNF40, ABLIM3, FBXO21, DHX29, PGRMC1, IFT56, DELE1, PIN4, TBL3, TMEM185A, SLC2A11, PHOSPHO2, UCHL5, SLC43A2, LINC00526, LGR5, ANKS1A, CPVL, RPS27L, MRPL27, ZNF91, PDE12, CEBPZ,
RPL10, LACTB, MRPS17, DPH5, PTCD2, HOXA5, TDRD12, LYZ, RPS21, UBR4, DIS3L2, MOCOS, SLC7A5P2, CREG2, GPS1, RNF113A, ABHD17B, ASPNAT, LRRC47, TRMT44, TMEM39A, PSMB7, GLRX3, NANS, CTR9,
DNAAF1, CLNS1A, NSUN5, ARF5, EPG5, HADH, DNAJC8, AQR, ZNF266, RAB3IL1, FAM86HP, ZNHIT6, KLHDC4, RBM14-RBM4, MRPL45, GOLT1B, RPS3A, MIR3649, VPS11, NPRL3, SNX5, PTPN9, U2AF1, GCFC2, TMC6,
ZNF627, LTN1, RAB4A, LZTR1, BTF3, RPF2, TM9SF2, ZRSR2, NECAP2, SPG7, DIAPH3, ARFGEF3, RUVBL1, SFXN2, ZNF628, KRTCAP2, RPE, NEDD4, UBE2V2, SPDL1, PRAME, SPPL2A, CCT6B, DRG2, LLPH,
ACSL4, LIPT1, TMEM141, NANP, RP9, NR4A2, SF3A2, ZNF107, TPCN2, LEPROTL1, MFSD12, NOCT, CENPL, IRF2, RNASEH1, CD63, DCK, DDX6, BSN-DT, B4GALT7, NUB1, TMX3, MCUB, RBBP9, C4BPA,
KLHL42, INO80, FRA10AC1, XYLB, RAB5C, ANAPC1, ORC3, PSMD7, PIGL, ESYT1, TNKS2, DCDC1, DMAC2L, TMEM68, MRPS15, CLK2, MTMR3, NCAPG, ITPRIPL1, CEPT1, AKAP17A, FOXRED1, EIF2B1, KIAA1586, CUL9,
DOCK5, TSG101, GMFB, HDAC5, NFYA, KHK, NDUFAB1, COA5, PRMT2, FAM110B, NDUFA8, UBAP2L, SYNJ2BP, PGP, GCDH, PIK3R3, TRIM37, PCED1A, SOX9, TRIM59, GCSH, WDSUB1, LSM7, ZNF136, FPGS,
RNASEH2A, FBXO38, SPATA4, ENPP1, ZNF331, ADPGK, NQO2, PCMTD2, MED23, SETX, GGA2, RAB6A, IGF2R, GNL2, UBA2, NUP107, RPL23A, RPS15, ZDHHC21, PRKAA2, CCNG1, SUCLG2, EEF1B2, PGAM5, UBE2Q2,
EMC3, GPX2, ORMDL1, ELOB, TSPAN13, CFAP44, TMEM177, ACADS, CCDC25, ASXL1, ZFAT, TAF1B, ATP6V1G2, BSN, MIR4453, SMC3, NVL, ZNF530, NSMCE1, ACAD11, EIF3M, RPLP0, ASGR1, HLF, UBB,
LEKR1, ESCO1, TRIM32, UTP23, RINT1, HERC5, MGST3, E2F6, LLGL2, CDCA5, ZNF525, MBTPS1, ZNF845, DOCK8, KIF23, MXD3, FAM111A, ZNF326, OGDHL, TOR2A, PABIR2, NOL8, HCFC2, DENND2C, MCM10,
H2AC6, APOC1, NCOR1, DHTKD1, ABHD13, MARVELD2, SPP1, ABHD3, RAD51AP1, IL12A, POLE, CEP83, TOR1AIP2, SDHA, SEC13, AFG2A, MOAP1, CDCA4, NRDC, NAPA, KDM1A, GPRC5B, ZNF844, CCDC180, DEPDC1,
MLNR, DNTTIP1, EDA2R, MIR4470, SLC12A7, LMCD1, ST13, AUP1, PON2, AKAP8L, QTMAN, MTRR, GNB4, TENT5C, HAUS5, WASL, ORC5, ABCC4, NPHP4, DDX55, KAT2A, INPP5B, CMC1, COG8, EXTL1,
DCP2, GAPVD1, WFDC3, PARD3, ZRANB3, UBE3D, OST4, FARSA, TPST2, TRMT61B, HARS1, PGS1, DPY19L4, ANK3, SNHG9, PDCD6, SQLE, GMEB1, PAFAH1B2, EMC9, RRP15, STOML2, BBS10, PITHD1, ITPKC,
NXN, GBF1, BATF2, FLT3LG, ULK3, WDR48, AKAP10, UBR7, CYP2R1, ZAP70, FAM3C, B3GNT9, SGSM1, STRAP, ATP8A1, SURF2, RBL2, FAHD2A, MRPL47, NDUFB1, NEK11, IFT88, EMC4, POLB, BTBD10,
VPS8, ABTB2, NGRN, DMAC2, PLXNB2, SF3B3, PAAF1, TIMM10B, AP5M1, DVL2, PPARD, SS18, GRB14, ZNF707, NOC2L, RECQL, SYNRG, PLOD1, METTL18, AIMP2, LRRC8B, ARRDC4, ATP1A1, ZFAND5, STARD9,
PPP5C, AGBL2, KIAA1958, AP2A2, SLC25A24, HOXB7, PUS3, SORBS1, FBXO34, CFAP57, SF3A1, SBF2, FNIP1, NECAP1, ZNF426, PNN, DPH7, SRSF9, MED4, SNRNP48, DNA2, OSGIN1, RPL39, TOR1A, PRIM1,
POLD2, SDF2, SPAG16, MICU1, RPS29, SLCO4C1, CDC42SE2, FBXW9, SNX21, SLC25A43, KDSR, ANKRD37, SLC35B3, TJAP1, AMDHD2, ZNF292, MED15, LNP1, POLE4, ZNF74, WDR89, MAPK1IP1L, LRSAM1, NSMCE3, DPP3,
METTL3, UBE2E3, ZNF395, SEPSECS, PCCA, PNPT1, P2RY2, ZNF587, DSCC1, PRDM10-DT, TMEM126B, TSEN15, MCIDAS, CLPB, REEP6, RNF216, KPNB1, KDELR2, RRP7A, RFT1, MPP1, ZNF397, VTRNA1-2, ACOT8, BARD1,
GTF3C6, IFT81, GGACT, UFSP1, ZNF641, GSAP, ATG10, CCDC24, SSR3, LASP1, PACRGL, FXR1, SUFU, TIMM44, TTLL7, IPO11, PKNOX1, SGTB, LETM2, STXBP6, CEP85, NQO1, THAP10, SLC7A5, DCP1B,
EIF4EBP2, FNBP1L, GOSR1, TRIM62, TMEM44, DEDD, MED12L, BCS1L, SNHG1, AGO3, ATAD5, CCDC40, CSNK2A1, ARL2BP, USP28, ZNF143, P3H4, GTPBP10, FNTA, E2F5, ZNF564, CATSPER2P1, TTLL5, ZCRB1, TATDN3,
KTN1-AS1, METTL2B, MRM2, ERN1, MIGA1, SLBP, HEY2, VASP, UGT2B4, PIGM, PPP2R5B, ROMO1, JUNB, WDR55, PARP3, ZNF57, TBC1D7, TDP2, EHD1, L3MBTL3, RPL35, SRRM3, NOA1, ARNT, ASB13,
CAMK1, CDKN2AIP, PODXL2, THOC5, RRM2B, KCTD5, NICN1, MED7, ANKRD46, EPAS1, TMEM43, SIKE1, ARFGAP1, RAI14, GARS1, RBM4B, EIF3A, FBXO25, SYNJ1, ARHGAP29, FAM184B, SLC25A6, MIR4754, PSD, SMAD4,
GOSR2, LRPPRC, GGT7, ZFAND6, GTPBP8, TMEM232, E2F2, THAP2, MTERF4, CUEDC2, DYRK3, KDELR3, DNAH14, ZC3H10, GEMIN4, SKP2, SUGT1P3, ATP5MC3, RNF11, RASGRP1, VPS29, THOC2, TRMT6, SNHG10, TMEM117,
IFT80, HSPE1-MOB4, DGAT1, AHCYL2, ZBED5, TALDO1, CHCHD7, TAF12, NAALAD2, TGS1, CHAC2, GALNT11, MTF2, EXO1, ANKRD31, NGEF, EEF1D, NEU3, CLTA, KDM5A, UBE2L6, DHCR24, CEP57L1, NSUN6, TAF6L,
UTP4, LIMD1, LIPA, SHLD2, ALG10, PCM1, NRIP3, RNF8, TINF2, RARS2, RABL2B, UTP3, RBM4, SPTY2D1, PAICS, NFRKB, NT5DC1, CCT5, FRMD8, FGGY, NCK1, PSMA4, SLC9A6, ADHFE1, MIR1539,
AARS2, ECE2, EIF2S1, N4BP2L1, XPC, ACTL8, PSTPIP2, BEST1, GOT1, BBS12, AKR1A1, ETHE1, FGFR2, RNF121, DDX20, RBM17, ISM2, TMEM183A, IER3IP1, RPL22, DBNL, TESC, TUSC2, FAN1, AKR7A2,
BPNT1, ACVR1C, SLC48A1, PGPEP1, DDX47, KIF5B, KLHDC3, MIR22, MARK2, CSRNP2, VPS26C, GLOD4, OAZ1, ZNF432, ACOT7, VIL1, KLHL23, CNP, CISH, ARL13B, ARL5A, RBM33, UCK1, SLC9A8, COLGALT1,
IPO13, SLC19A1, NCOA6, CARMIL3, MIR3917, TMEM25, WASHC2C, PIGA, XRCC1, MPV17, KLHDC1, ANKRD13A, DNAH6, ARMC8, UBXN7, RPP40, ENPP7, CSNK1D, DNAJC9, TAF1D, KMT5B, RASGEF1B, WDR77, TERF2, COMT,
NOC3L, MECR, RHOA, TFB1M, CADM2, MAP3K13, GPR35, TANC1, INCA1, CBX3, FBXO30, SLC61A1, TAF4B, VPS13B, SH3TC1, BEX1, PGBD1, ATP5PO, DCP1A, DDOST, CLTB, SGO2, TM7SF3, RGS16, PSEN1,
RMND5B, FOXRED2, NUDT7, RFC2, PSMD4, MRPL24, CALU, CHERP, BDH1, GTF2H5, C1GALT1C1, GTPBP4, FAM131A, PLA2G6, ANKRD16, CRBN, ZNF285, THSD1P1, B4GALT1, FBXW5, STK11IP, ACER3, THUMPD3, SUPT4H1, CDK2,
XPNPEP1, PHYHIPL, RAD54L, KIF18A, CEBPD, POLR1F, YIPF1, IFT70A, FOXO1, PHB2, TSEN2, RNASE4, ZNF774, UPF1, MZT2B, APTX, TTC3, CEP295, PRDM9, EEF1A1, PLA2G15, FCSK, PRMT1, GEMIN8, CHIC2,
USP12, FAM120AOS, CDC50A, LZTFL1, ACTR2, PCNX1, PLCB1, HOMER1, TIMM17A, NCAPD3, YES1, NIPA2, ZMAT1, PET117, DNAJC18, GNS, ZMAT3, SVOP, AHNAK2, RCAN1, NOL3, NAB1, ACSF3, CCT6A, ZNF529,
DTWD2, LTBP2, NXT1, RPGR, CERS5, MPHOSPH6, UBE2D4, MNS1, SMARCA1, STAT5B, MICAL2, LCA5, DDX46, NUP93, CARHSP1, SPEF1, RPS28, EMC2, PYCR1, COX16, RAMP2, MAGOH, PARP11, CLIC4, ZNF841,
KIF13B, BCLAF1, CHCHD2, NDUFS8, ZNF862, MED24, ZNF324B, MAP3K15, LAS1L, SRBD1, RFC4, ZKSCAN8, ORAI3, SNX6, ZWINT, EIF4EBP3, ZNF770, ACTN4, SGSH, FAM43A, EPB41, LUC7L3, SRFBP1, SEC63, ZBTB35,
MIR3936HG, UBALD1, MIR3188, COX17, GATD1, DEFB1, NUDT9, MANSC1, ABRAXAS2, RAB11FIP1, FASTKD4, TLE5, MOB1B, CHADL, ADK, POP5, PYCR3, RAD54B, CUTA, SCAMP5, CARS1, AMD1, RALA, ZNF225, NPM2,
STK39, NFE2L1, ZFYVE9, CPLANE2, ANKRD12, CS, LYAR, ZNF286B, UBAP1, PDS5B, SART1, RMI2, ARL2-SNX15, MRPL9, NOMO2, SETD2, NUP205, BFAR, ARPC1A, RECQL4, PABIR1, UPF3B, NUDT5, PDS5A, SELENOF,
CDH15, EIF4H, PRORSD1P, GRHPR, TMEM59, CPN2, TOB2P1, RPS7, TRAPPC10, ZNF451, RRP1, SASH1, H2AX, CHN1, CNTLN, THAP7-AS1, NPNT, TEP1, F2RL1, DDX54, ZBTB49, METTL5, CPSF1, UBQLN1, ZNF202,
SLC9A2, E2F4, DAP, PLIN2, FAF2, TET1, FYCO1, SC5D, PHB1, KDM5B, ACOT11, TIGD3, YKT6, SRSF1, ZC3H11A, DTYMK, RTF1, RPL37, PRPF4, GPATCH4, ALG3, CCDC169-SOHLH2, ABHD8, USP8, HAX1,
ZFAND1, BAZ1B, DYNLRB2, BTG3, TLCD3A, DNMT3A, UBA6-DT, NUPR1, SLC26A11, DTL, SPHK2, SP140, GEMIN6, PEBP1, HSF2BP, DNAJB1, WDFY1, SUMF1, PRKCA, ZBTB42, MYRIP, TMEM106C, SLC30A6, TTC23L, GEMIN7,
CYB561D2, ATP13A1, SEC23IP, DNTTIP2, ZFAND4, JRK, POLR2K, ZNF284, TMEM184C, FLVCR2, GALT, INTS8, ABCF2, GLTPD2, COMMD3-BMI1, C1RL, NSG2, ATP1B3, URB2, E4F1, F2, NR3C2, TBC1D31, NUP155, VPS39,
THNSL1, DNAJA1, RPL24, ARL2, RAB32, ZNF69, KCTD14, SMO, CDK6, COMMD4, SRP14, TMEM52, COIL, SMC2, HNRNPA3, RPL19, UBE2E2, DCUN1D1, DLST, TM9SF3, TMEM120B, HIF1AN, KLHL32, POLA2, MIR4453HG,
RMND1, FBXO32, GFM2, DMTF1, SRP68, POLD3, GOLT1A, NCOA3, RAB18, RHEBL1, TRIP11, PLEKHH1, NDUFAF4, GPBP1, NIT2, RIMS3, ILF3, PEX19, ZNF843, KLHDC9, PRR14L, KIAA1143, DSG2, TAF2, CFAP53,
IFT172, MFGE8, EEFSEC, DNAJC25-GNG10, TAF7, RSL24D1, UTP20, EIF3I, SNTB2, FAU, USO1, NEK9, THOC6, ZNF461, RPS10-NUDT3, MAP3K8, POLE2, ZDHHC4, ICMT, DZIP3, TIMMDC1, RBM38, GIT2, MAGOHB, PRMT9,
GFM1, CRLF3, COA7, SYNJ2BP-COX16, FOXJ2, NCBP1, RDH10, TMCO1, ACTN1, PWP2, SRRM1, POGLUT1, SNX3, RFX5, SERPINH1, EIF3D, ELL2, DCTN6, ELP1, DMAP1, PCBD2, IAH1, PMVK, PANX1, PGAP2,
NAA50, ABCF3, ZNF780B, GON4L, NDUFS3, WRAP53, ALAD, PPHLN1, IRF5, KNG1, IWS1, PDIA4, TAB1, TMEM14C, NIPSNAP3B, ALDOA, REL, TAFA4, COQ10B, STARD13, IRF2BP1, WWP2, EIF2D, ZNF799, PDX1,
ACBD6, RNF115, IL4I1, CAST, ESRP2, HGS, PDCD10, KITLG, CARMIL1, FBXO44, MRPS21, KLHL22, GLMN, EXTL3, SLX9, ZBTB45, SMC6, ZNF321P, ARMC1, ZCCHC4, CCDC87, DDX59, CHST12, UGGT1, MRPS31,
OLFML2B, STYXL1, ANKRD50, TMEM192, ZNF566, MED11, TMEM45B, WDR19, EEF1DP3, MITF, STX18-AS1, RALGPS1, CENPO, METTL6, EIF3E, ZNF554, COQ4, CENPF, ERLEC1, SPIN4, RBM18, ATG14, TASP1, AXIN1, UBFD1,
PPP1R8, RNF4, CYB561A3, LEMD3, RAB42, ST3GAL3, GDAP2, DNALI1, OXR1, SYP, MFN1, PLEKHO1, AASDH, FDFT1, ATP6V0E1, CPT1A, REEP3, ASCC3, CDKAL1, FGF9, MMACHC, ARHGEF28, ZNF621, CDK5RAP2, NUP35,
RIDA, ARMCX3, ADSL, HMX2, FBXL2, CETN3, BUD13, MRPS16, OTUD4, ACBD5, ZNF354A, CDC42SE1, DOLPP1, DPAGT1, MRPL19, BTD, SLC17A2, LEMD2, ZNF490, IL34, MEF2B, YWHAE, ACAD9, RANGAP1, SUN1,
KPNA4, ITGB5, SNF8, LAD1, CCDC82, CITED2, RIBC2, LIG4, MIPEP, FAM24B, FEM1C, ZNF304, BCKDK, RPL21P28, STOM, SARNP, DRG1, FAM32A, STAT1, NUP88, TLE6, ALG6, ASAP1, ZNF252P, NAA15,
ZBED3, SAP30BP, TMEM129, PPCDC, COPG1, GPR155, ZBTB48, ZNF333, ZNF556, ARRDC2, TTLL13, NACC2, DNAJB6, COMMD1, PDCD5, SAAL1, ZNF783, SMC5, COCH, VPS37B, CKAP4, PSMB6, TAS1R1, ZNF658, RCL1,
IQCN, TM4SF5, SBNO2, ISCU, GNPDA1, PPP3CC, HLA-E, FADS3, ST20, DDX39A, IMP3, VAMP4, SRP19, ERAL1, DNLZ, SH3BGR, MIR3622B, VPS35, NOTCH2NLA, SPA17, STEAP3, SNRPA1, CLTC, TMED10, CD164,
KCNJ11, TP53TG1, ALKBH3, FOXN3, LRP6, TM9SF1, VPS41, H2AZ2, SLC25A40, PPP1R15B, POLR3D, ZDHHC13, SHF, STARD3NL, RBBP4, ASAH2B, NDUFV2, NUP85, TIMM22, CDC73, ERCC1, FHOD1, PURPL, PSPH, TK1,
SEC24A, SUPT5H, APCDD1, ZWILCH, MYSM1, CTDSP2, LAMB1, TOX3, REPIN1, SMAD1, ANKRD13C, DLK1, MUTYH, NHLRC3, CLN6, ALKBH4, USPL1, NRF1, CHMP1B, SNX24, FMN2, TMEM65, OSMR, DNAJC12, AKT1S1,
RRAGA, CHDH, EAF1, H2BC21, RTKN2, CHCHD1, ATP5F1C, SP140L, IARS1, SAT1, ZNF280C, LAMP1, ODC1, RALGDS, UTP14A, LYRM4, PTTG1, MED21, NF2, POLQ, RPSA, CCDC77, PPIH, CCDC39, PIH1D1,
SAMD12, NBEAL1, TRMT5, CEBPG, PEPD, TMEM106B, DHX35, MSX1, RIPK4, DENND1B, NARS2, EMX1, IRF1, KNL1, UQCRB, ESYT3, THUMPD2, TCEANC, RAPGEF6, ARHGAP11A, MAD2L1, CASP8AP2, DNAJC17, SLC4A11, NCBP2,
STYX, UBAC1, ADD1, IPO9, NARS1, LEO1, SLC60A2, ONECUT1, ATXN3, SAXO6, PEX14, SURF6, DNAJC25, ISG15, VPS53, ASPH, MIR718, SAYSD1, PAXBP1-AS1, EIF1, VKORC1L1, FSD1L, ZSWIM8, OSGEP, EXOSC9,
EVPL, SUMF2, ELOVL7, NXPH2, FCHO2, ZNF883, ZNF501, NSUN7, METTL14, ANKRD2, PILRB, ZNF740, PPM1G, NAMPT, EIF3K, ACAD10, ZNF44, ZBTB33, E2F7, POLR3K, FAM120A, GPR39, SLC38A6, NFATC4, PRELID2,
DNAJB2, SAP130, SACK1G, RRP1B, MESD, ZFYVE1, SPPL2B, RPS11, HSPA13, PTS, GGCT, LIMK2, EIF3J, SEC16A, ZNF138, HECA, TOMM34, MFAP3, CIMAP1C, RUNDC3B, ZNF771, POLR2A, VPS13C, NTPCR, RACK1,
YTHDF1, FBXW2, MIR1292, TXNDC16, HERPUD2, UBA1, IER3, UACA, ADH5, ARL16, CAPN10, RNASEK, TIMP1, LENG1, OTUD3, FASTKD3, DHODH, ARMC7, SPG11, ZCCHC7, GNPTG, SFXN4, ABRAXAS1, ZNF443, DDX10,
TCEAL8, RBSN, EID2, RPS20, SWI5, KLHL25, SERPINA11, NDUFB10, NEK10, IKZF3, EXOSC2, MYBL2, CENPE, RORC, PSMD3, ENGASE, TOMM22, LRATD2, GABARAPL2, SYTL2, EPHX2, ALDH4A1, LRCH3, DNAJC30, WARS2,
TNIP2, RACGAP1, NSMF, BOP1, VTRNA1-3, ALG12, VCF1, OSTM1, EXOSC7, RASL10B, TCEA1, TBC1D13, PMS2P3, SLC1A5, ENTREP3, PTPN18, GATC, HSPH1, NEDD1, S1PR2, PPIL4, GHDC, NRAS, CCDC57, RPL36AL,
WASHC3, NADSYN1, URGCP, TSC22D2, PCYT1A, SERTAD1, RUNDC3A, CASC3, TAPT1-AS1, CASP2, ZNF324, DDX23, AIFM1, CEP120, LDLRAD3, ATF7, MRPS35, ABCB4, RPRD1A, CBX2, CYP2U1, ATP6V1H, MED30, PRKY, JADE1,
POLR2M, NAT10, ETFA, STXBP1, TFF3, NAA80, RPL12, PBK, PRR16, PGK1, TAF13, APOBEC3B, FUT4, GABPB1-IT1, PROSER1, WIZ, TWF2, SLC67A2, GFER, TOP3A, GUSBP1, IDE, DNAAF11, ZNF416, ATP5F1D,
ZFR, PIK3C3, IQGAP3, NDUFA3, CALM1, VSTM5, KCNK5, DDC, RPS4Y1, KCNK15, FAABTP, LARS2, POLA1, SPAG5-AS1, PFAS, DUSP3, SLC23A1, TELO2, LACTB2, BSG, PMAIP1, GJB1, PRPF18, SLC39A9, CDK1,
HTT-AS, ATAD1, KBTBD6, CCDC124, NUCLEOLIN, PIGG, KCNG3, WDFY3-AS2, COPS6, CAMSAP1, EXO5, FLVCR1-DT, VSIG10, OPLAH, GCA, ATOX1, SLC31A2, NFKBIZ, GNB1, SLC10A7, ZNF92, YRDC, RCN1, AAGAB, C8B,
ATP6V0B, AKAP9, PAXBP1, ALDH1B1, ROR1, SMG7-AS1, RNF39, HOXA4, ARAP2, SPAG8, ARMCX6, ZNF431, DR1, RASA1, SYNJ2, MAPK1, EFCAB7, RILPL2, POLD1, USP25, VCF2, SLC29A1, NDUFA1, PPM1F, CSTF3,
AP3B1, C1QTNF2, C1D, GXYLT1, FBXO11, NAGA, VSNL1, RNF166, SLC25A16, PRMT7, HMBS, HEATR1, KIF16B, KCTD13, RBM34, GUSBP11, RCC2, SLC66A1, DDX41, RBM28, ZNF343, SLC30A10, TESK2, ZNF551, COQ5,
TRAF1, PIAS3, ELOVL3, ZFPL1, ALDH3B1, KCNH1, JADE3, RAF1, VPS45, IDH2, PACC1, TUBB2A, MYBL1, ARL3, HIGD2A, MRPS26, MRPL42, RHBDD1, MAP2K5, PTCD1, ORMDL3, CABP1, DPH1, HES1, PRKACB,
MAK16, LPGAT1, HSD17B12, POU4F1, PLEKHM3, BCAS4, CD2AP, ME2, DERA, YIPF2, POLG2, PRKCSH, RPL7L1, MINDY1, NUFIP1, RPL26L1, ZNF24, ZNF25, CRB3, RPP25, RPA2, ZNF317, TRIM44, PYROXD2, NHSL1,
SENP5, XYLT2, SOD1, EEF2, NUF2, TAF5, EML5, HLTF, SIRT5, ANK2, UQCRFS1, ANAPC7, TES, FAM114A2, VTA1, DNAJB14, MMS22L, RNF185, PRPSAP2, HOOK1, DDAH2, MCCC1, TMEM64, SCARB1, MICALL1,
MAPT, ATXN2, FAF1, UEVLD, ATP7A, H3C2, TBC1D9, RPS10, ARHGAP12, HOTAIRM1, POFUT3, BOLA1, TJP2, PLD6, MMAB, POLR2I, CDC26, SCO1, SMIM10L2B, TCTN2, ZNF76, ZNF691, TRMT1, TNFRSF11A, VWA8,
SPSB2, YBEY, GPD1, LUZP1, PISD, CILK1, ZNF680, ZNF846, TMEM80, DCAF4, CCND1, VPS50, DDX31, MFNG, AGL, IFT46, DIMT1, HTR7, COA4, COMMD3, ZC2HC1C, GOPC, GARRE1, NSUN2, MLXIP,
PLPBP, DOP1B, GRINA, POR, RPS8, ANKRD44, ZW10, N4BP2, DCLRE1C, ANXA6, SIRT6, BOD1L1, DYNC2I1, INPP5J, ITFG1, EIF2AK4, SEC23B, FOXK1, RPAP2, H4C2, CCDC121, SNX8, GTF2H3, SCARNA17, CNOT6L,
PABIR3, CPLX1, RABGGTB, XRCC2, MAGT1, SLC35G1, DIXDC1, DHX8, EME1, ZNF767P, TMSB10, DNAAF10, ALAS1, CABYR, NDUFB3, NMD3, PDK3, RIN2, NDC80, GNAI1, MLLT11, ASTE1, BIRC3, IGBP1, CDC16,
ZSCAN16, STRN, KIF11, YLPM1, HPS3, DBF4B, TAF1C, DFFA, SH3TC2, POPDC1, SP9, NHLRC2, USP15, ZBED11, ERGIC1, CLDND1, SDC2, PCNA-AS1, RPL7A, FAM81A, CPNE8, SNX11, SNRPF, SESN2, ZNF593,
UTP11, C1QBP, VPS16, ZNF510, KCNH4, EYA3, DEDD2, TBC1D22A, SPRYD4, DHX40, MRPS27, CYCS, TMEM216, TGDS, KLF5, RAB29, ZFR2, TBK1, SLC39A11, IQCC, RPS6KA5, PDZD7, UQCRC1, CC2D1A, ITPR1,
RHBDD2, CCNF, SPTLC2, CBX7, APEX1, MAPKAPK3, PROZ, ETV3, RANBP2, IQGAP1, MRPL15, MRPL35, ACOX3, PDIA2, KHDC4, PLS1, KHNYN, WASF1, ZNF821, ZNF438, GPD1L, MAP2K4, RSAD1, EEF1AKMT2, SRRT,
ESR2, CEP41, ENDOD1, RNMT, RBM14, POLR3C, AMZ2P1, ZKSCAN3, WARS1, KCNN3, MAPKAP1, TMEM9B, ARFIP2, SLC35A3, RPS6KB2, GOLGA5, TM2D3, RPS16, IFT38, TBC1D8B, FBXL5, SELENOK, MFSD1, UNC50, ABCA17P,
TMED1, DSTYK, EIF5A2, NR0B2, ACY3, TTC8, MARK3, FN3K, CC2D1B, PINK1, RELL1, MLF1, ZBTB44, NDFIP1, IDI1, TCF25, WDR75, SASS6, HSPBAP1, KCNAB2, DDX51, ALKBH2, RWDD3, TXNL4A, SERF2,
RAP1B, PYGO1, HYKK, EIF4E2, DCTD, TENT2, ASB3, TMCO4, TMEM161A, COPS7B, CAMLG, ADIPOR2, ELF3, GTF3C4, RCBTB1, VIRMA, PYCR2, NSL1, VPS33B, TBC1D9B, ZC3H7B, CD276, TIA1, RRN3, TMEM134,
OVCA2, ZMPSTE24, SHARPIN, ZNF512, TIPARP, LMNB2, ZNF860, JAKMIP1, SUV39H2, RAD18, ZNF23, PARP16, GCC2, COPS9, XRRA1, AP2M1, DYNLT3, MGRN1, SSBP1, DNMBP, DET1, CHAF1B, MRM3, TMEM165, KDM4D,
PDSS1, DISP1, NDUFAF1, HAUS1, MAPKBP1, MRPS25, MCM6, TTC4, FBXO42, SMC1B, DCBLD1, CCDC43, VCPKMT, TONSL, CHTF8, AKAP11, BHLHE40, TREH, SPTLC1, HILPDA, STRADA, ZC3H12C, SLC26A2, TIMM10, RFC1,
LAPTM4A, SNRNP27, CDC37, SEC31A, DNAJC28, TUBA1C, SQOR, MFSD2A, RABL2A, UBL7, KXD1, COMMD6, CCDC169, RFC5, CDC14A, PLEKHG6, MDGA1, IFT20, AHCYL1, CRY1, SLCO4A1, DHDDS, CCDC138, SCAMP1, SNAPIN,
SLC33A1, RPL3, NECAB3, NHLRC1, TEX10, DPH2, ACSL3, GBA1LP, MIXL1, USP53, PDCD2, ZNF354B, ZBTB17, RBM19, RECK, SANBR, RNF181, NIFK, UBA52, RPIA, BOLA3-DT, DDX12P, GOLIM4, WDR18, TRAPPC4,
TTC21B, CYP2W1, OXSM, GPN3, HSPE1, PCYOX1L, MED13L, DISP2, TMEM170A, RBMX2, PDCD7, PIH1D2, BAIAP2L1, NOL11, CHCHD6, ERICH1, INTS1, OAZ2, UTP25, POP1, LGR4, SAMM50, KIF21B, IGFBPL1, MYEF2,
ISCA1, TMED9, RIOK1, RNPS1, EEF1G, RMDN3, CD274, CYP4V2, ENO2, PSMC3IP, PRDX4, APEH, IFNAR1, CSTF2T, MINK1, PTAR1, COBLL1, GGH, ZDHHC7, CRPPA, FLCN, CAP2, NUDT14, NOMO3, ZBTB43,
PITPNC1, SLC25A42, ADAM17, LEFTY1, G6PC3, ZSCAN9, TRIB1, TMEM106A, ATF6, EFNB1, DCTPP1, STAP2, NUDT1, CGGBP1, CPAP, SLC8B1, WDHD1, TROAP, CFAP43, ENO1-AS1, YBX3, ESYT2, MIR3175, NISCH, FGFR1OP2,
ERI3, PRPF19, MNAT1, AP3S1, MIR320A, ZNF878, CERS2, MRPL22, PDIA3, MYL12B, IKBIP, USP13, ACTL6A, TMEM70, POLR1C, COG2, RPL21, CLIP2, ANAPC16, PTPDC1, TBC1D15, THADA, ZNF425, DYM, DUSP19,
PLEKHF2, RILP, FAM3A, AATF, MAML3, ADGRA2, INO80B-WBP1, TMED3, TUFT1, ELP4, NEMF, XXYLT1, SLC66A3, POLR2B, MANEAL, MTARC2, DNAH10, GEM, SSX2IP, HSBP1L1, LAP3, MTHFD2L, NELFB, INO80B, EFCAB11,
DNAJC24, FAM78B, PSMA3, ELL3, SELENBP1, FTSJ1, CCNB1, PPM1M, AOX1, TLL2, NUDCD1, RTCA, METTL16, DEF8, CPE, DCBLD2, SLC7A2, POLR2C, RRP8, TULP3, RB1, IPPK, ZNF746, PIBF1, CEP55,
RABGAP1, UFSP2, BPGM, TAOK2, CDR2, EDEM2, IRF2BPL, PRKN, GPX3, ZPR1, WDR3, MRPS10, SMU1, TMEM101, PVT1, SLC38A2, CCAR1, IRAK4, PSMD9, BIRC6, IYD, VPS26B, ZNF286A, RPL35A, ATN1,
ZNF573, LDHD, NEMP1, PKP2, GRPEL2, METTL4, ALG5, ABAT, PERP, EXD3, SLC19A3, DIDO1, ACAT1, SCNM1, ACP2, GFOD3P, NDUFA13, RAB21, CBR1, ZNF687, DDX50, ZNF90, GFI1, HNRNPM, LINC00471,
CMPK2, ARRB2, SDCBP, SCLT1, MRPS18A, IER5L, ACOT13, NUP43, CEP162, SEC11C, PRPF3, IK, G2E3, ANLN, PAQR3, STOML1, DHX57, ATF7IP2, CBFA2T2, ANKS6, ZNF563, IFT140, SLC35D2, LINC00921, SLC25A1,
REEP5, TTC27, P4HA1, LRCH1, ZBTB4, TBCD, ERI1, ATE1, RARS1, DHX37, NUDT18, CTDSPL2, UROS, MTHFD1, ZNF689, PAPOLA, RNFT2, ARFGAP2, SHQ1, WSB1, GPALPP1, PARK7, B3GNT4, LAMTOR3, NEIL2,
KBTBD4, SLTM, HAUS3, OSBP, ERO1A, FAM53A, SRSF6, UBP1, POT1, PARN, PPP2CA, GCAT, DCAF16, PDHB, NENF, SPIN3, SERPINB8, LYRM2, LRRC27, OAF, NIPBL, MFN2, CDCA8, RSRC2, SLC47A1,
GRAMD1C, MIX23, ACBD7, MCEE, CDS1, FCHO1, CCDC34, RAB36, SACM1L, PSRC1, DEPDC1B, HYCC1, HGSNAT, SIN3B, HDLBP, PITPNA, PGBD4, MACROD1, MTFR1, GMCL1, NDUFA2, SLC36A1, OGFRL1, SPOPL, CIAO3,
YJU2, RPS27, GNL3, TGFBR2, UROC1, CDK5RAP3, FASTKD2, RPS6, KPNA2, SKA3, LARS1, PIP4K2C, PRKAB1, ILKAP, GPS2, FANCD2, RPS6KC1, LRP10, ATF1, ASH2L, SGPL1, ATP5MK, XRCC3, MDH2, AFF4,
FRG1, SLC44A3, ALCAM, TRADD, ELOVL2, TRIP4, TMEM183BP, ARV1, SRPRA, NUDT17, ANO6, RPA1, SIRT1, DQX1, CABIN1, ADO, FIGNL1, ENOSF1, MX1, LINC00313, ATP1A1-AS1, CCDC15, PEX13, CPOX, ELMOD2,
UQCRQ, EXOC5, PSMA6, ST3GAL5, NME1, ZNF611, FBF1, TFAM, CTNNBL1, KIAA1191, ZSCAN12, MED12, TMEM41A, TIPIN, CBY1, NOP10, IFT70B, IL17RC, HACD1, PRECSIT, SLC3A2, TRPC4AP, COX18, ZNF491, SELENOS,
SLC7A6OS, NUP133, PAIP1, PPAT, KIDINS220, CLCN7, GPATCH2, RBBP6, TECPR1, PKMYT1, ZNF214, TMTC2, TIGD1, BCKDHB, MOGAT1, RAB27B, XBP1, RFXANK, ZNF709, MIR611, UVSSA, PDHX, ITPKA, KRR1, SOAT1,
SMARCD2, YIPF3, SPRY1, COMMD8, UBE2H, DIP2C, POLR3A, ZNF256, RELT, TFIP11, CCT3, INTS5, NOP56, ACLY, EP400, ZNF589, RIT1, PYGO2, CROT, THPO, PIK3IP1, CNST, MDM4, DGCR2, SLC13A5,
USP39, FOSL1, L2HGDH, LIN28B, DPY19L2P2, GABRE, ZDHHC16, SMIM11, EML4, TYK2, CYP2J2, MTMR2, NAE1, MARF1, PSMC5, GNPAT, TBCEL, GINS1, KPNA3, ANKRA2, ATP6V0D1, ARB2A, TPD52L1, AMN1, BCL7C,
LSM4, NIN, INTS13, RAB11A, EPHA2, TRMT10C, ARSA, GAN, RASGRF2, FOXN4, CIP2A, CRTC2, NOC4L, RPS23, THOC1, DCAF11, NSUN3, BIRC7, CHMP6, ATRIP, MOB3B, DRC8, KBTBD3, USP14, ATR,
IFFO1, PXK, WDR1, HNRNPUL2-BSCL2, LAMTOR1, PINX1, PI4KA, B3GNT2, NGLY1, DUSP11, APIP, GUSB, RANBP3, SYNGR2, DDX19A, STX10, HGFAC, FAM114A1, GGNBP2, POLG, CHCHD4, CCNJL, ZNF17, RNPC3, ABCG8,
THAP6, ZNF682, ZNF749, ABLIM1, USP45, CDC20, STK24, EXOSC3, CNN3, RAB31, GOLGA7, ESCO2, DNM1, DPY19L3, GPSM2, SLC71A1, PARL, ADAT3, HABP4, DDX21, DTWD1, TBL1X, TOR3A, MARCHF6, ZNF703,
TAF11, ARMCX5-GPRASP2, SUMO1, NBEAL2, VPS37D, HNRNPR, UNC93B1, RNF139, UTP6, ZNF271P, DENR, OGT, SNRPE, MCOLN1, NLRP14, CFAP263, AKAP7, FKTN, TRPM7, C2CD4A, ARMC9, ZNF879, ANKH, TSFM, UGGT2,
SERPINB9, CRACR2B, UBA6, PUM1, NFKB2, TTPA, RALBP1, HMOX2, MSH2, AURKB, MRPL21, WASHC4, UCHL3, TSLIG3A, ISOC1, SEC61G, GTF2A1, CXADR, PC, PUS7L, KRT8, RAB35, ISG20, TMEM185B, KIF15,
HARS2, GPT, SUMO3, KLHL12, PPP2CB, CCNC, ANKEF1, MT1E, CLEC16A, DCTN2, EPS8, MRPL44, SMCHD1, CPQ, NOP14, TRAIP, ZNF519, GLYCTK, MAFF, AP3D1, PSMA5, CASZ1, RMRP, PCBP1, FAM162A,
MED25, RPL18A, ABHD14B, GNL3L, DYNC2I2, PPP2R3C, TSR2, ANAPC13, DHRS4L2, SPATA20, EFCAB10, CCDC122, TMOD3, ENTR1, LATS2, SGO1, MCM2, EPHB1, PLCG2, UBAP2, RILPL1, ICE2, RNF168, ABHD17A, ARMC5,
YPEL1, PLD3, GDI2, SGSM3, MAP2K3, STEAP1B, FBXW8, CHID1, CENPH, EFCAB14, ARFGEF2, COQ8A, GTF2A2, NOP2, GFUS, RPS25, TRIAP1, SLC9B1, EPB41L2, ACSL5, ANKRD18DP, METTL27, LEPROT, MIMS1, NBPF3,
PNISR, MTMR9, NOS1AP, MRPL49, ANGPTL4, FEN1, SPRYD7, MRPL11, MAPKAPK5, MRPL45P2, FABP5P3, SF3B1, NABP2, RCE1, SCARB2, ETF1, TCF12, CD109, WSB2, LINC00494, SOCS4, HMGCS1, HINFP, IFT52, CKB,
NAPB, EBPL, BRCA1, CLCN4, NFKBIL1, PRKCE, VMA21, JAK3, MCMBP, HIPK1, GTF2F2, UGCG, CCDC148, ELP3, PIGH, ZNF543, DYNC2H1, UBE4A, AP3M2, VPS37C, ARX, UBE2V1, KBTBD8, S100PBP, SNHG8,
MND1, RFPL2, PDCL3, ATP6V0A1, ZYG11B, RAD51C, HNRNPUL1, RNASEH1-DT, TTI1, SLC25A4, UBXN1, GTF2B, NFAT5, RCHY1, PKD2, PGM2, PDLIM5, ACYP1, SCAF11, TSLIG3C, SLC25A46, BLM
